# 20466808

Organism: Homo sapiens
Source: miEAA, miRBase Pubmed precursor

microRNAs (2):
- hsa-mir-3713
- hsa-mir-3714
